Organism: Homo sapiens
Source: Harmonizome dataset GO Biological Process Annotations 2015
Set type: biological process

Genes (78):
ABCA4, ADH4, ADH5, ADH7, AGRN, AKR1B10, AKR1C1, AKR1C3, AKR1C4, ALDH1A1, ALDH1A2, ALDH1A3, ALDH8A1, APOA1, APOA2, APOB, APOC2, APOC3, APOE, AWAT2, BCO1, BCO2, CLPS, CRABP2, CYP1A1,
CYP1B1, CYP26A1, CYP26B1, CYP26C1, DGAT1, DGAT2, DHRS3, DHRS9, GPC1, GPC2, GPC3, GPC4, GPC5, GPC6, HSPG2, LDLR, LPL, LRAT, LRP1, LRP2, LRP8, NAPEPLD, OPN1SW, PLB1, PNLIP,
PPARD, RARRES2, RBP1, RBP2, RBP3, RBP4, RDH10, RDH11, RDH12, RDH5, RDH8, RETSAT, RHO, RLBP1, RPE65, SCPEP1, SDC1, SDC2, SDC3, SDC4, SDR16C5, STRA6, TTR, UGT1A1, UGT1A3,
UGT1A7, UGT1A8, UGT1A9

Set: retinoid metabolic process
The chemical reactions and pathways involving retinoids, any member of a class of isoprenoids that contain or are derived from four prenyl groups linked head-to-tail. Retinoids include retinol and retinal and structurally similar natural derivatives or synthetic compounds, but need not have vitamin A activity. (Gene Ontology, GO_0001523)
Link: http://amigo.geneontology.org/amigo/term/GO:0001523
